translation release factor activity
Xenopus tropicalis, Gene Ontology annotations

Involved in catalyzing the release of a nascent polypeptide chain from a ribosome.

Identifier: GO:0003747
Parent terms: is a translation termination factor activity
Child terms with annotated genes: translation release factor activity, codon specific (2); translation release factor activity, codon nonspecific (1)
Aspect: molecular function
Evidence codes: IBA biological aspect of ancestor; IEA electronic annotation

Genes annotated directly (1):
- gspt1 (G1 to S phase transition 1): enables, IEA; IBA

Genes annotated directly: enables, IEA (5):
- etf1 (eukaryotic translation termination factor 1)
- mtrf1l (mitochondrial translational release factor 1 like)
- mtrfr (mitochondrial translation release factor in rescue)
- mtrf1 (mitochondrial translational release factor 1)
- mrpl58 (mitochondrial ribosomal protein L58)
